Organism: Homo sapiens
Source: Harmonizome dataset Pathway Commons Protein-Protein Interactions
Set type: interacting protein
Association: protein-protein associations from low-throughput or high-throughput protein-protein interaction data
Measurement: association by data aggregation

Genes (15):
THY1, SF3B4, RBM27, CDV3, NDUFA7, SCP2, PPIF, SBDS, SUGP1, SF1, CDK1, MRPL53, SERPINH1, SCAMP3, SARNP

Gene list: MPLKIP
M-phase specific PLK1 interacting protein. The protein encoded by this gene localizes to the centrosome during mitosis and to the midbody during cytokinesis. The protein is phosphorylated by cyclin-dependent kinase 1 during mitosis and subsequently interacts with polo-like kinase 1. The protein is thought to function in regulating mitosis and cytokinesis. Mutations in this gene result in nonphotosensitive trichothiodystrophy. [provided by RefSeq, Nov 2009] (NCBI Entrez Gene Database, 136647)
Link: http://www.ncbi.nlm.nih.gov/gene/136647
